Xanthoma
Homo sapiens, DisGeNET, all sources

UMLS: C0302314
Class: Disease or Syndrome

Score 0.3 or more (1):
- ABCG5 (ATP binding cassette subfamily G member 5)

Score 0.1 to 0.3 (12):
- LDLR (low density lipoprotein receptor)
- APOE (apolipoprotein E)
- APOB (apolipoprotein B)
- CYP27A1 (cytochrome P450 family 27 subfamily A member 1)
- APOA2 (apolipoprotein A2)
- EPHX2 (epoxide hydrolase 2)
- G6PC1 (glucose-6-phosphatase catalytic subunit 1)
- SLC37A4 (solute carrier family 37 member 4)
- GHR (growth hormone receptor)
- GPC1 (glypican 1)
- TTPA (alpha tocopherol transfer protein)
- PPP1R17 (protein phosphatase 1 regulatory subunit 17)

Score below 0.1, mostly text-mined (16):
- ABCA1 (ATP binding cassette subfamily A member 1)
- ABCG8 (ATP binding cassette subfamily G member 8)
- ALOX5 (arachidonate 5-lipoxygenase)
- ALOX5AP (arachidonate 5-lipoxygenase activating protein)
- APOA1 (apolipoprotein A1)
- APOC2 (apolipoprotein C2)
- CEACAM5 (CEA cell adhesion molecule 5)
- CETP (cholesteryl ester transfer protein)
- GYPA (glycophorin A (MNS blood group))
- LPA (lipoprotein(a))
- PTGS1 (prostaglandin-endoperoxide synthase 1)
- CD163 (CD163 molecule)
- LDLRAP1 (low density lipoprotein receptor adaptor protein 1)
- HDL3 (Huntington-like neurodegenerative disorder 2)
- JPH3 (junctophilin 3)
- PCSK9 (proprotein convertase subtilisin/kexin type 9)
